GO0048676 axon extension involved in development
Mus musculus, miEAA, miRWalk GO mature

microRNAs (9):
- mmu-miR-223-3p
- mmu-miR-425-5p
- mmu-miR-301b-3p
- mmu-miR-136-5p
- mmu-miR-128-3p
- mmu-miR-9-5p
- mmu-miR-7b-5p
- mmu-miR-23a-3p
- mmu-miR-214-3p
